# HP_NEOPLASM_OF_THE_RECTUM

Organism: Homo sapiens
Source: MSigDB 2026.2.Hs, Human Phenotype Ontology

Neoplasm of the rectum

Members (42):
DICER1, MSH3, BMPR1A, CHEK2, MSH2, POLD1, MDM2, KEAP1, PTEN, RNF43, SDHA, MLH1, GREM1, TGFBR2, PIK3CA, ENG, PMS2, POLE, SDHB, PDGFRA, MSH6, AXIN2, PRKAR1A, SDHC, NPAT,
EPCAM, NTHL1, STK11, ATM, ALK, RPS20, APC, CDKN2A, MUTYH, SEMA4A, KIT, BRCA2, KRAS, SMAD4, PDE11A, PMS1, TP53

Exact source: HP:0100743
